FGFR3+ PLCG1+ Layer 1-6 Astrocyte CL0000127
Homo sapiens, Enrichr library Azimuth Cell Types 2021

Set type: marker genes of a cell type
Resource: https://azimuth.hubmapconsortium.org/

Genes (10):
- NDRG2 (NDRG family member 2)
- SLCO1C1 (solute carrier organic anion transporter family member 1C1)
- COL5A3 (collagen type V alpha 3 chain)
- GJA1 (gap junction protein alpha 1)
- PLCB1 (phospholipase C beta 1)
- PRODH (proline dehydrogenase 1)
- ETNPPL (ethanolamine-phosphate phospho-lyase)
- HPSE2 (heparanase 2 (inactive))
- FGFR3 (fibroblast growth factor receptor 3)
- PLCG1 (phospholipase C gamma 1)
